# ceramide binding (GO:0097001)

Organism: Mus musculus
Source: miEAA, GO Annotations indirect mature

microRNAs (13):
- mmu-miR-124-3p
- mmu-miR-3059-5p
- mmu-miR-3067-5p
- mmu-miR-3073a-5p
- mmu-miR-324-3p
- mmu-miR-340-5p
- mmu-miR-3470b
- mmu-miR-34b-5p
- mmu-miR-433-3p
- mmu-miR-470-5p
- mmu-miR-582-3p
- mmu-miR-686
- mmu-miR-692
